Organism: Mus musculus
Source: Alliance of Genome Resources curated wild-type expression (part 5 of 11)
Aspect: anatomical structure
Further genes annotated only to more specific terms: 830

Genes expressed here, continued:
- Tm7sf3: (TS22, RNA in situ) PMID:14681479
- Sfrp2: (TS17, RNA in situ) PMID:9853965; (TS22, RNA in situ) PMID:14681479; 1 more
- Mlh3: (TS28, knock-in reporter) PMID:24194600
- Mxd3: (TS21, RNA in situ) PMID:15618518
- Csnk1e: (TS28, RNA in situ) PMID:16602821; (TS19, RNA in situ) PMID:16602821; 2 more
- Vezt (vezatin, adherens junctions transmembrane protein): (TS28, knock-in reporter) PMID:24194600
- Slc1a5: (TS23, RNA in situ) PMID:21267068; (TS22, RNA in situ) PMID:14681479
- Dcn: (TS28, RNA in situ) PMID:16602821; (TS19, RNA in situ) PMID:16602821; 1 more
- Meis1: (TS23, RNA in situ) PMID:16602821; (TS21, RNA in situ) PMID:15618518; 3 more
- Mpdz: (TS23, RNA in situ) PMID:16602821; (TS19, RNA in situ) PMID:16602821; 1 more
- Cep164: (TS28, knock-in reporter) PMID:31990917; (TS17, knock-in reporter) PMID:31990917; 2 more
- Ugdh: (TS22, RNA in situ) PMID:14681479
- Exosc6: (TS19, RNA in situ) PMID:16602821; (TS23, RNA in situ) PMID:16602821; 1 more
- Galnt12: (TS22, RNA in situ) PMID:14681479
- Pitrm1: (TS21, RNA in situ) PMID:19877269
- Cripto: (TS28, RNase protection) PMID:7916676
- Syndig1l: (TS28, knock-in reporter) PMID:24194600
- Dlg5: (TS28, knock-in reporter) PMID:24194600
- Tnni3: (TS22, RNA in situ) PMID:14681479
- Hdac1: (TS23, RNA in situ) PMID:16602821; (TS21, RNA in situ) PMID:20979029; 4 more
- Itga5: (TS28, RT-PCR); (TS22, RNA in situ) PMID:8821033
- Emp1: (TS23, immunohistochemistry) PMID:10521561
- Spr: (TS22, RNA in situ) PMID:14681479
- Metrnl: (TS19, RNA in situ) PMID:16602821; (TS23, RNA in situ) PMID:16602821; 1 more
- Ccnd2: (TS17, RNA in situ) PMID:16651541; (TS19, RNA in situ) PMID:16602821; 4 more
- Cacng6 (calcium channel, voltage-dependent, gamma subunit 6): (TS23, RNA in situ) PMID:16602821; (TS19, RNA in situ) PMID:16602821; 1 more
- Cd2: (TS28, RT-PCR)
- Syngr3: (TS28, RNA in situ) PMID:16602821; (TS20, RNA in situ) PMID:15939374; 3 more
- Mbd2: (TS28, RNA in situ) PMID:16602821; (TS23, RNA in situ) PMID:16602821; 1 more
- Sesn1: (TS28, knock-in reporter) PMID:24194600
- Sema4b: (TS28, RNA in situ) PMID:16602821; (TS23, RNA in situ) PMID:16602821; 1 more
- Degs1: (TS22, RNA in situ) PMID:14681479
- Mims2 (mitochondrial inner membrane scaffold 2): (TS28, knock-in reporter) PMID:24194600
- Nova2: (TS27, RNA in situ) PMID:16033648; (TS23, RNA in situ) PMID:16602821; 3 more
- Kirrel1: (TS19, RNA in situ) PMID:22205279; (TS24, RNA in situ) PMID:16874800
- Ldha: (TS22, RNA in situ) PMID:14681479
- 1700088E04Rik: (TS28, knock-in reporter) PMID:24194600
- Cdh22: (TS28, RNA in situ) PMID:16602821; (TS23, RNA in situ) PMID:16602821; 2 more
- Ptn: (TS20, RNA in situ) PMID:19833155; (TS23, RNA in situ) PMID:16602821; 4 more
- Rnf14: (TS21, RNA in situ) PMID:15618518
- Adam17: (TS23, immunohistochemistry) PMID:23955337
- Zcchc14: (TS21, RNA in situ) PMID:15618518
- Myh8: (TS23, RT-PCR) PMID:21858141
- Ankk1: (TS28, western) PMID:19853839; (TS25, immunohistochemistry) PMID:27166167; 2 more
- Nuf2: (TS22, RNA in situ) PMID:14681479
- Ptf1a: (TS23, RNA in situ) PMID:16602821; (TS19, RNA in situ) PMID:16602821; 1 more
- Ano8: (TS17, RNA in situ) PMID:19059364
- Mrpl49 (mitochondrial ribosomal protein L49): (TS23, RNA in situ) PMID:16602821; (TS28, RNA in situ) PMID:16602821; 1 more
- Meis2 (Meis homeobox 2): (TS27, RNA in situ) PMID:15618518; (TS26, RNA in situ) PMID:37298722; 9 more
- Fosb: (TS27, RNA in situ) PMID:15618518; (TS28, knock-in reporter) PMID:24194600
- Brwd1: (TS27, RNA in situ) PMID:16033648; (TS20, immunohistochemistry) PMID:12889071; 2 more
- Cacna1d (calcium channel, voltage-dependent, L type, alpha 1D subunit): (TS24, RNA in situ) PMID:19959638; (TS22, RNA in situ) PMID:19959638; 1 more
- Cbfa2t2: (TS19, RNA in situ) PMID:19618476; (TS20, RNA in situ) PMID:19618476
- Itga6: (TS20, RNA in situ) PMID:8573717; (TS28, RT-PCR)
- Lynx1: (TS23, RNA in situ) PMID:16602821; (TS28, RNA in situ) PMID:16602821; 2 more
- Fgfr2: (TS22, RNA in situ) PMID:14681479; (TS22, RNA in situ) PMID:16123981; 8 more
- Cadps2: (TS24, immunohistochemistry) PMID:16506193; (TS28, RNA in situ) PMID:17428348
- Hip1r: (TS25, RNA in situ) PMID:24712472; (TS23, RNA in situ) PMID:24712472; 1 more
- Runx1t1: (TS22, RNA in situ) PMID:14681479; (TS19, RNA in situ) PMID:19618476; 5 more
- Slc41a3: (TS22, RNA in situ) PMID:14681479
- Rras: (TS28, RT-PCR)
- Camk2d: (TS19, RNA in situ) PMID:16602821; (TS28, RNA in situ) PMID:16602821; 1 more
- Dpf1: (TS28, RNA in situ) PMID:16602821; (TS23, RNA in situ) PMID:16602821; 4 more
- Asb5 (ankyrin repeat and SOCs box-containing 5): (TS23, RNA in situ) PMID:16602821; (TS28, RNA in situ) PMID:16602821
- Rasgrf1: (TS28, RNA in situ) PMID:16602821; (TS19, RNA in situ) PMID:16602821; 1 more
- Tagln3: (TS19, RNA in situ) PMID:16602821; (TS23, RNA in situ) PMID:16602821; 1 more
- Atg7: (TS23, RNA in situ) PMID:16602821; (TS19, RNA in situ) PMID:16602821; 1 more
- Ghrhr: (TS28, knock-in reporter) PMID:24194600
- Pygb: (TS19, RNA in situ) PMID:16602821; (TS23, RNA in situ) PMID:16602821; 2 more
- Fstl5: (TS23, RNA in situ) PMID:16602821; (TS28, RNA in situ) PMID:16602821; 1 more
- Pole3 (polymerase (DNA directed), epsilon 3 (p17 subunit)): (TS22, RNA in situ) PMID:14681479; (TS27, RNA in situ) PMID:15618518; 1 more
- Cdk4: (TS23, RNA in situ) PMID:16602821; (TS28, RNA in situ) PMID:16602821; 4 more
- Rgl2: (TS28, RT-PCR)
- Artn: (TS23, RNA in situ) PMID:16602821; (TS19, RNA in situ) PMID:16602821; 1 more
- Cln6: (TS23, RNA in situ) PMID:16602821; (TS28, RNA in situ) PMID:16602821; 1 more
- Mef2c: (TS28, RNA in situ) PMID:16602821; (TS23, RNA in situ) PMID:21858141; 4 more
- Kcnj15: (TS22, RNA in situ) PMID:14681479
- Dld (dihydrolipoamide dehydrogenase): (TS22, RNA in situ) PMID:17626619; (TS22, RNA in situ) PMID:14681479
- Pnoc: (TS28, RT-PCR); (TS19, RNA in situ) PMID:16602821; 2 more
- Wnt10a: (TS23, northern) PMID:8875992; (TS19, RNA in situ) PMID:35831952; 2 more
- Kyat1: (TS22, RNA in situ) PMID:14681479
- Fut4: (TS25, RT-PCR) PMID:12626397; (TS28, RT-PCR) PMID:12626397; 1 more
- Resp18: (TS28, RNA in situ) PMID:16602821; (TS23, RNA in situ) PMID:16602821; 2 more
- Tube1: (TS28, RNA in situ) PMID:16602821; (TS19, RNA in situ) PMID:16602821; 1 more
- Srrm1 (serine/arginine repetitive matrix 1): (TS23, RNA in situ) PMID:16602821; (TS27, RNA in situ) PMID:16033648; 2 more
- E2f5 (E2F transcription factor 5): (TS17, RNA in situ) PMID:9376316
- Vat1l: (TS23, RNA in situ) PMID:16602821; (TS19, RNA in situ) PMID:16602821; 1 more
- Calb1: (TS28, RT-PCR); (TS28, RNA in situ) PMID:37298722; 1 more
- Mif: (TS22, RNA in situ) PMID:14681479; (TS23, RNA in situ) PMID:16602821; 3 more
- Zrsr2: (TS28, RT-PCR)
- Dync1h1: (TS23, RNA in situ) PMID:21267068
- Notch3: (TS19, RNA in situ) PMID:16602821; (TS19, RNA in situ) PMID:7918097; 6 more
- Rnf112: (TS28, knock-in reporter) PMID:24194600
- Kcnj3: (TS28, RT-PCR); (TS28, knock-in reporter) PMID:24194600
- Mir485: (TS23, RNA in situ) PMID:21267068
- Ftsj3: (TS23, RNA in situ) PMID:16602821; (TS19, RNA in situ) PMID:16602821; 1 more
- Fibcd1: (TS28, RT-PCR) PMID:35916241
- Elk4: (TS28, RNA in situ) PMID:16602821; (TS19, RNA in situ) PMID:16602821; 1 more
- Stmn4: (TS22, RNA in situ) PMID:14681479
- Peg10: (TS27, RNA in situ) PMID:16033648
- Or1e21: (TS28, RNA in situ) PMID:16602821; (TS19, RNA in situ) PMID:16602821; 1 more
- Txndc5: (TS28, knock-in reporter) PMID:24194600
- Cdh3: (TS19, RNA in situ) PMID:16602821; (TS28, RNA in situ) PMID:16602821
- Cpsf4l: (TS23, RNA in situ) PMID:16602821; (TS19, RNA in situ) PMID:16602821; 1 more
- Cdk6: (TS19, RNA in situ) PMID:16602821; (TS28, knock-in reporter) PMID:24194600; 2 more
- Kremen1: (TS22, RNA in situ) PMID:14681479
- Rab3ip (RAB3A interacting protein): (TS28, knock-in reporter) PMID:24194600
- Fbxl5: (TS19, RNA in situ) PMID:16602821; (TS28, RNA in situ) PMID:16602821; 1 more
- Rbm45: (TS27, RNA in situ) PMID:16033648
- Mapk6: (TS22, RNA in situ) PMID:14681479
- Cbln1: (TS28, RNA in situ) PMID:16602821; (TS19, RNA in situ) PMID:16602821; 1 more
- Herpud2 (HERPUD family member 2): (TS28, knock-in reporter) PMID:24194600
- Rtn2: (TS19, RNA in situ) PMID:16602821; (TS28, RNA in situ) PMID:16602821; 3 more
- Gfod1: (TS28, knock-in reporter) PMID:24194600
- Bzw2: (TS28, knock-in reporter) PMID:24194600
- Plagl2: (TS17, RNA in situ) PMID:16193498
- Scd2: (TS22, RNA in situ) PMID:14681479
- Gpr155: (TS28, RNA in situ) PMID:20537985
- Rspo1: (TS23, RT-PCR) PMID:30146491; (TS17, RT-PCR) PMID:30146491; 3 more
- Atxn10: (TS23, RNA in situ) PMID:16602821; (TS19, RNA in situ) PMID:16602821; 1 more
- Cdh1: (TS18, immunohistochemistry) PMID:1295725; (TS28, RNA in situ) PMID:16602821; 5 more
- Foxd2: (TS19, RNA in situ) PMID:9510020; (TS20, RNA in situ) PMID:9510020; 2 more
- Cryge: (TS28, RNA in situ) PMID:16602821; (TS23, RNA in situ) PMID:16602821; 1 more
- Myo10: (TS23, RNA in situ) PMID:16602821; (TS28, RNA in situ) PMID:16602821; 1 more
- Pfkp: (TS22, RNA in situ) PMID:17626619; (TS22, RNA in situ) PMID:14681479
- Smarcd1: (TS27, RNA in situ) PMID:15618518; (TS21, RNA in situ) PMID:15618518
- Npr3: (TS28, RNA in situ) PMID:16602821; (TS19, RNA in situ) PMID:16602821; 2 more
- Sacm1l: (TS28, knock-in reporter) PMID:24194600
- Septin4: (TS28, RNA in situ) PMID:16602821; (TS23, RNA in situ) PMID:16602821; 1 more
- Plekha3: (TS28, knock-in reporter) PMID:24194600
- Lpar3: (TS19, RNA in situ) PMID:16602821; (TS23, RNA in situ) PMID:16602821; 1 more
- Prdm12: (TS17, RNA in situ) PMID:19050759; (TS22, RNA in situ) PMID:14681479
- Siah1b: (TS22, RNA in situ) PMID:14681479
- Enc1: (TS28, RNA in situ) PMID:16602821; (TS20, RNA in situ) PMID:28958789; 5 more
- Zfand5: (TS22, RNA in situ) PMID:14681479
- Pkd1 (polycystin 1, transient receptor potential channel interacting): (TS19, RNA in situ) PMID:16602821; (TS19, RNA in situ) PMID:10781953; 2 more
- Lsm6: (TS27, RNA in situ) PMID:16033648
- Cpsf1 (cleavage and polyadenylation specific factor 1): (TS27, RNA in situ) PMID:16033648
- Smc4: (TS22, RNA in situ) PMID:14681479
- Rnf130: (TS23, RNA in situ) PMID:16602821; (TS28, RNA in situ) PMID:16602821; 1 more
- Stxbp1: (TS28, western) PMID:32073399; (TS28, knock-in reporter) PMID:24194600
- Sybu: (TS23, RNA in situ) PMID:21267068
- Klf3: (TS28, RT-PCR); (TS27, RNA in situ) PMID:15618518; 1 more
- Slc2a5: (TS19, RNA in situ) PMID:16602821; (TS23, RNA in situ) PMID:16602821
- Hsd17b10: (TS22, RNA in situ) PMID:14681479
- Casp9: (TS19, immunohistochemistry) PMID:10960682
- Col8a1: (TS28, knock-in reporter) PMID:24194600
- Lrp1: (TS28, knock-in reporter) PMID:24194600
- Gsn: (TS28, RNA in situ) PMID:16602821; (TS23, RNA in situ) PMID:16602821; 1 more
- Akt1: (TS28, RNA in situ) PMID:16602821; (TS23, RNA in situ) PMID:16602821; 2 more
- Dap3: (TS23, RNA in situ) PMID:16602821; (TS19, RNA in situ) PMID:16602821; 1 more
- Nsun7: (TS28, knock-in reporter) PMID:24194600; (TS17, RNA in situ) PMID:23816522
- Tuba1a: (TS28, RT-PCR) PMID:20466094; (TS24, RNA in situ) PMID:17584854
- Eomes: (TS22, RNA in situ) PMID:10407135; (TS22, RNA in situ) PMID:14681479; 2 more
- Ppp1cc: (TS28, RNA in situ) PMID:16602821; (TS19, RNA in situ) PMID:16602821; 1 more
- Tceanc2: (TS19, RNA in situ) PMID:16602821; (TS28, RNA in situ) PMID:16602821; 1 more
- Ctcf: (TS21, RNA in situ) PMID:15618518; (TS27, RNA in situ) PMID:15618518; 1 more
- Bckdha: (TS22, RNA in situ) PMID:14681479
- Prpf6: (TS27, RNA in situ) PMID:16033648; (TS28, knock-in reporter) PMID:24194600
- Gabrr2: (TS28, RNA in situ) PMID:16602821; (TS19, RNA in situ) PMID:16602821; 1 more
- Pde1c: (TS28, RNA in situ) PMID:16602821; (TS23, RNA in situ) PMID:16602821; 3 more
- Atp5f1a: (TS22, RNA in situ) PMID:14681479
- Fabp4: (TS19, RNA in situ) PMID:16602821; (TS28, RNA in situ) PMID:16602821; 1 more
- Supt6: (TS27, RNA in situ) PMID:16033648
- Zic3: (TS21, RNA in situ) PMID:15618518; (TS19, RNA in situ) PMID:22234993; 4 more
- Inpp4b: (TS22, RNA in situ) PMID:14681479
- Irx1: (TS21, RNA in situ) PMID:15618518; (TS27, RNA in situ) PMID:15618518; 7 more
- Pou4f2: (TS19, RT-PCR) PMID:21541283; (TS28, RNase protection) PMID:7904822
- Shh: (TS23, western) PMID:7891723; (TS22, RNA in situ) PMID:14681479; 29 more
- Aldh1a3: (TS22, RNA in situ) PMID:14681479
- Cox6a1 (cytochrome c oxidase subunit 6A1): (TS22, RNA in situ) PMID:14681479
- Ocln: (TS28, RT-PCR); (TS22, RNA in situ) PMID:14681479
- Tdrp: (TS28, knock-in reporter) PMID:24194600
- Pts: (TS28, RNA in situ) PMID:16602821; (TS23, RNA in situ) PMID:16602821; 2 more
- Zcchc17: (TS27, RNA in situ) PMID:16033648
- Kcnma1: (TS28, RT-PCR)
- Mllt3: (TS19, knock-in reporter) PMID:19000783; (TS24, RNA in situ) PMID:19000783; 3 more
- Glud1: (TS22, RNA in situ) PMID:14681479; (TS28, RNA in situ) PMID:16602821; 2 more
- Pola2: (TS22, RNA in situ) PMID:14681479
- Ptpn6: (TS21, western) PMID:19727691; (TS21, RT-PCR) PMID:19727691; 1 more
- Kmt2a: (TS17, knock-in reporter) PMID:11536426
- Ppp4r3b: (TS19, RNA in situ) PMID:16602821; (TS28, RNA in situ) PMID:16602821; 1 more
- Rnf10: (TS20, knock-in reporter) PMID:24194600; (TS28, knock-in reporter) PMID:24194600
- Prkce: (TS23, RNA in situ) PMID:21267068
- Btf3: (TS19, RNA in situ) PMID:20059953; (TS21, RNA in situ) PMID:15618518; 3 more
- Cdh9: (TS22, RNA in situ) PMID:14681479
- Suclg1: (TS22, RNA in situ) PMID:17626619; (TS22, RNA in situ) PMID:14681479
- Sdf4: (TS28, RT-PCR)
- Sox3: (TS22, RNA in situ) PMID:14681479
- P3h4: (TS22, RNA in situ) PMID:14681479
- Reep1: (TS22, RNA in situ) PMID:24051375; (TS26, RNA in situ) PMID:24051375; 3 more
- A330076H08Rik (RIKEN cDNA A330076H08 gene): (TS23, RNA in situ) PMID:16602821; (TS28, RNA in situ) PMID:16602821
- Mov10: (TS27, immunohistochemistry) PMID:28662698
- Msx1: (TS20, RNA in situ) PMID:21689430; (TS23, RNA in situ) PMID:16602821; 8 more
- Borcs6: (TS28, knock-in reporter) PMID:24194600
- Pcgf2: (TS26, RNA in situ) PMID:16786585; (TS28, knock-in reporter) PMID:24194600
- Peli3: (TS28, knock-in reporter) PMID:24194600
- Nefl (neurofilament, light polypeptide): (TS28, RT-PCR)
- Ptprd: (TS22, RNA in situ) PMID:14681479; (TS28, western) PMID:27026654
- Tmprss3: (TS22, RNA in situ) PMID:12466854
- Rab23: (TS28, RNA in situ) PMID:16602821; (TS19, RNA in situ) PMID:16602821; 1 more
- Map3k7cl: (TS22, RNA in situ) PMID:14681479
- Gmds: (TS22, RNA in situ) PMID:14681479
- Prps2: (TS28, RNA in situ) PMID:16602821; (TS19, RNA in situ) PMID:16602821; 1 more
- Cep250: (TS28, RT-PCR)
- Foxp2: (TS19, RNA in situ) PMID:16602821; (TS23, RNA in situ) PMID:16602821; 4 more
- Polr2g: (TS22, RNA in situ) PMID:14681479
- Gusb: (TS22, RNA in situ) PMID:14681479
- Gys1: (TS22, RNA in situ) PMID:14681479
- Atp6v1g1 (ATPase, H+ transporting, lysosomal V1 subunit G1): (TS22, RNA in situ) PMID:14681479
- Jam2: (TS22, RNA in situ) PMID:14681479; (TS22, RNA in situ) PMID:12466854; 1 more
- Cops2: (TS22, RNA in situ) PMID:14681479
- Dnajc16: (TS28, knock-in reporter) PMID:24194600; (TS22, RNA in situ) PMID:14681479
- Asb4: (TS22, RNA in situ) PMID:14681479
- Zfp24 (zinc finger protein 24): (TS23, RNA in situ) PMID:18096443; (TS21, RNA in situ) PMID:18096443; 2 more
- Phyh: (TS22, RNA in situ) PMID:14681479
- Rnf149 (ring finger protein 149): (TS22, RNA in situ) PMID:14681479
- Kti12: (TS28, knock-in reporter) PMID:24194600
- Ank2: (TS23, RNA in situ) PMID:16602821; (TS28, RNA in situ) PMID:16602821
- Aars1: (TS22, RNA in situ) PMID:14681479
- Slc26a7: (TS22, RNA in situ) PMID:14681479; (TS23, RNA in situ) PMID:21267068
- Cnot2: (TS28, western) PMID:21741365
- Lig1 (ligase I, DNA, ATP-dependent): (TS22, RNA in situ) PMID:14681479
- Psma6: (TS23, RNA in situ) PMID:16602821; (TS28, RNA in situ) PMID:16602821; 1 more
- Cdc34 (cell division cycle 34): (TS28, knock-in reporter) PMID:24194600
- Gm4129: (TS28, RNA in situ) PMID:16602821; (TS23, RNA in situ) PMID:16602821
- Afap1l2: (TS28, knock-in reporter) PMID:24194600
- Gpd2: (TS22, RNA in situ) PMID:14681479
- Zbed4: (TS28, knock-in reporter) PMID:24194600
- Col20a1: (TS23, RNA in situ) PMID:16602821; (TS28, RNA in situ) PMID:16602821; 1 more
- Tbata: (TS19, RNA in situ) PMID:16602821; (TS28, RNA in situ) PMID:16602821; 1 more
- Bptf: (TS19, RNA in situ) PMID:16602821; (TS23, RNA in situ) PMID:16602821; 1 more
- Cap1 (cyclase associated actin cytoskeleton regulatory protein 1): (TS23, RNA in situ) PMID:16602821; (TS28, RNA in situ) PMID:16602821; 1 more
- Cln8: (TS28, RNA in situ) PMID:16602821; (TS19, RNA in situ) PMID:16602821; 1 more
- Tmx2: (TS28, knock-in reporter) PMID:24194600; (TS23, RNA in situ) PMID:21267068
- Tbx4: (TS27, RNA in situ) PMID:15618518
- Trpv5: (TS28, RNA in situ) PMID:16602821; (TS23, RNA in situ) PMID:16602821
- Sdc3 (syndecan 3): (TS17, immunohistochemistry) PMID:12761845
- S1pr5: (TS19, RNA in situ) PMID:16602821; (TS28, RNA in situ) PMID:16602821; 1 more
- Sdhb: (TS22, RNA in situ) PMID:17626619; (TS22, RNA in situ) PMID:14681479
- Ncapg2: (TS23, RNA in situ) PMID:14729962; (TS20, RNA in situ) PMID:14729962
- Trp53inp2: (TS19, RNA in situ) PMID:17238154; (TS20, RNA in situ) PMID:17238154; 3 more
- Cnbp: (TS19, RNA in situ) PMID:12706888; (TS28, knock-in reporter) PMID:24194600; 2 more
- Pdyn: (TS28, RNA in situ) PMID:16602821; (TS23, RNA in situ) PMID:16602821
- Ivd: (TS22, RNA in situ) PMID:14681479
- mt-Nd3: (TS28, RT-PCR)
- Synj1: (TS22, RNA in situ) PMID:12466854; (TS22, RNA in situ) PMID:14681479
- Rarb: (TS22, immunohistochemistry) PMID:8174226; (TS24, immunohistochemistry) PMID:8174226; 1 more
- Sdcbp: (TS28, RNA in situ) PMID:16602821; (TS19, RNA in situ) PMID:16602821; 1 more
- Zfp207: (TS23, RNA in situ) PMID:16602821; (TS28, RNA in situ) PMID:16602821; 2 more
- Srms: (TS28, RT-PCR)
- Sim1: (TS17, RNA in situ) PMID:8812055; (TS17, RNA in situ) PMID:12086465; 10 more
- Chst2: (TS22, RNA in situ) PMID:14681479
- Msto1: (TS22, RNA in situ) PMID:14681479
- Cbs: (TS20, RNA in situ) PMID:12588964; (TS22, RNA in situ) PMID:14681479; 1 more
- Btbd17: (TS28, RNA in situ) PMID:16602821; (TS23, RNA in situ) PMID:16602821; 1 more
- Tspan14: (TS23, RNA in situ) PMID:16602821; (TS19, RNA in situ) PMID:16602821; 1 more
- Oat: (TS22, RNA in situ) PMID:14681479
- Ube2k: (TS28, RNA in situ) PMID:15226823; (TS22, RNA in situ) PMID:14681479
- Mlst8: (TS28, RNA in situ) PMID:16602821; (TS23, RNA in situ) PMID:16602821; 1 more
- Tnfrsf19 (tumor necrosis factor receptor superfamily, member 19): (TS20, RNA in situ) PMID:12972005; (TS21, RNA in situ) PMID:12763585
- Dlx3: (TS23, RNA in situ) PMID:16602821; (TS19, RNA in situ) PMID:16602821; 2 more
- Cnn2: (TS19, RNA in situ) PMID:16602821; (TS23, RNA in situ) PMID:16602821; 1 more
- Sycp3: (TS28, knock-in reporter) PMID:24194600
- Nsg1: (TS19, RNA in situ) PMID:16602821; (TS28, RNA in situ) PMID:16602821; 2 more
- Jarid2: (TS17, RNA in situ) PMID:20059953; (TS22, RNA in situ) PMID:14681479
- Pi4k2a: (TS22, RNA in situ) PMID:14681479; (TS20, knock-in reporter) PMID:19581584
- Bnip3l: (TS22, RNA in situ) PMID:14681479; (TS19, RNA in situ) PMID:16602821; 2 more
- Eif4a1: (TS27, RNA in situ) PMID:16033648
- Penk: (TS28, RNA in situ) PMID:37298722; (TS28, RNA in situ) PMID:16602821; 4 more
- Fads2 (fatty acid desaturase 2): (TS22, RNA in situ) PMID:14681479
- Pold2: (TS28, knock-in reporter) PMID:24194600
- Nid1: (TS28, RT-PCR)
- Ing2: (TS28, knock-in reporter) PMID:24194600
- Hnrnph1: (TS27, RNA in situ) PMID:16033648
- Icam2: (TS28, RNA in situ) PMID:16602821; (TS19, RNA in situ) PMID:16602821; 1 more
- 4930507D05Rik: (TS28, RNA in situ) PMID:16602821; (TS19, RNA in situ) PMID:16602821; 1 more
- Hadh: (TS28, RT-PCR)
- Gpt2: (TS22, RNA in situ) PMID:14681479
- Btg4: (TS19, RNA in situ) PMID:16602821; (TS28, RNA in situ) PMID:16602821; 1 more
- Nme4: (TS26, RNA in situ) PMID:16082520; (TS23, RNA in situ) PMID:16082520
- Mtf1: (TS28, knock-in reporter) PMID:24194600
- Lmo2: (TS22, RNA in situ) PMID:14681479; (TS28, northern) PMID:2034676
- Cdh26: (TS28, knock-in reporter) PMID:24194600
- Klf17: (TS21, RNA in situ) PMID:15618518
- Trhr: (TS22, RNA in situ) PMID:14681479
- Epb41l4a: (TS28, knock-in reporter) PMID:24194600
- Acvr1b: (TS28, RNA in situ) PMID:16602821; (TS20, RNA in situ) PMID:7577669; 2 more
- Cadm1: (TS19, RNA in situ) PMID:11711859; (TS19, RNA in situ) PMID:16602821; 2 more
- Dkk4 (dickkopf WNT signaling pathway inhibitor 4): (TS22, RNA in situ) PMID:14681479
- Tyr: (TS23, RNA in situ) PMID:16602821; (TS19, RNA in situ) PMID:16602821; 1 more
- St3gal4: (TS22, RNA in situ) PMID:14681479
- Fuca2: (TS22, RNA in situ) PMID:14681479
- Ndrg4 (N-myc downstream regulated gene 4): (TS23, RNA in situ) PMID:16602821; (TS17, RNA in situ) PMID:15618518; 4 more
- Cask: (TS22, RNA in situ) PMID:14681479
- Kdm5c: (TS27, RT-PCR) PMID:31691806
- Col18a1: (TS28, knock-in reporter) PMID:24194600; (TS22, RNA in situ) PMID:14681479
- Ptpn23: (TS24, knock-in reporter) PMID:19378249
- Wt1: (TS22, RNA in situ) PMID:14681479
- Dennd2b: (TS19, RNA in situ) PMID:19843505
- Whrn (whirlin): (TS20, RNA in situ) PMID:16434480; (TS22, RNA in situ) PMID:16434480
- Thsd7a: (TS23, RNA in situ) PMID:16602821; (TS19, RNA in situ) PMID:16602821; 2 more
- Atp6v0a1: (TS22, RNA in situ) PMID:14681479
- Cacybp: (TS23, RNA in situ) PMID:21267068
- Prkcb: (TS28, RNA in situ) PMID:16602821; (TS23, RNA in situ) PMID:16602821; 1 more
- Rnf34: (TS21, RNA in situ) PMID:15618518
- Myc: (TS28, RNA in situ) PMID:16602821; (TS27, RNA in situ) PMID:15618518; 2 more
- Unc5c: (TS19, RNA in situ) PMID:16602821; (TS28, RNA in situ) PMID:16602821; 2 more
- Scrt1: (TS28, RNA in situ) PMID:16773660; (TS28, RNA in situ) PMID:16602821; 5 more
- Tmod2: (TS28, knock-in reporter) PMID:24194600
- Heyl (hairy/enhancer-of-split related with YRPW motif-like): (TS28, knock-in reporter) PMID:24194600
- Rec8: (TS22, RNA in situ) PMID:14681479
- Skp1: (TS27, RNA in situ) PMID:15618518
- Hmgb2: (TS27, RNA in situ) PMID:15618518; (TS19, RNA in situ) PMID:20059953; 2 more
- Dcc: (TS28, RNA in situ) PMID:16602821; (TS23, RNA in situ) PMID:16602821; 6 more
- Klf12: (TS21, RNA in situ) PMID:15618518
- Dnajb9: (TS22, RNA in situ) PMID:14681479
- Oosp2 (oocyte secreted protein 2): (TS19, RNA in situ) PMID:16602821; (TS28, RNA in situ) PMID:16602821; 1 more
- Msmo1: (TS28, RNA in situ) PMID:16602821; (TS19, RNA in situ) PMID:16602821; 2 more
- Tmem184b: (TS28, knock-in reporter) PMID:24194600
- Rap2b: (TS28, knock-in reporter) PMID:24194600
- Wnt3: (TS20, RNA in situ) PMID:2001840; (TS20, RNA in situ) PMID:7687285; 8 more
- Rer1: (TS28, knock-in reporter) PMID:24194600
- Csgalnact1: (TS22, RNA in situ) PMID:14681479
- Ccnb1: (TS28, RT-PCR)
- Cfdp1: (TS23, RNA in situ) PMID:16602821; (TS19, RNA in situ) PMID:16602821; 1 more
- Pgm2l1: (TS22, RNA in situ) PMID:14681479
- Rbpms (RNA binding protein gene with multiple splicing): (TS27, RNA in situ) PMID:16033648
- Rpn1: (TS22, RNA in situ) PMID:14681479
- Prom1: (TS28, knock-in reporter) PMID:19718438
- Cct8: (TS22, RNA in situ) PMID:12466854
- Cdk9: (TS28, knock-in reporter) PMID:24194600
- Gstm5: (TS22, RNA in situ) PMID:14681479
- Zfp503: (TS26, immunohistochemistry) PMID:32561725; (TS22, RNA in situ) PMID:14681479; 4 more
- Sema6c: (TS28, western) PMID:17029982
- Dnajc9: (TS28, knock-in reporter) PMID:24194600
- Fem1c: (TS23, RNA in situ) PMID:16602821; (TS28, RNA in situ) PMID:16602821; 1 more
- Smo: (TS19, RNA in situ) PMID:16602821; (TS28, RNA in situ) PMID:16602821; 1 more
- Firre: (TS17, RNA in situ) PMID:31723143
- Prkn: (TS23, RNA in situ) PMID:16602821; (TS22, RNA in situ) PMID:14681479; 3 more
- Gpr139: (TS28, knock-in reporter) PMID:24194600
- Fbxo41: (TS28, knock-in reporter) PMID:24194600
- Dmbx1: (TS27, RNA in situ) PMID:15618518; (TS20, RNA in situ) PMID:12175515; 18 more
- Cfi: (TS28, RT-PCR)
- Hcfc2: (TS28, RNA in situ) PMID:16602821; (TS19, RNA in situ) PMID:16602821; 1 more
- Flrt1: (TS17, RNA in situ) PMID:18448090; (TS18, RNA in situ) PMID:16872596
- Erf: (TS28, knock-in reporter) PMID:24194600
- Napa: (TS23, RNA in situ) PMID:16602821; (TS28, RNA in situ) PMID:16602821; 1 more
- Toe1: (TS28, knock-in reporter) PMID:24194600
- Adcy3 (adenylate cyclase 3): (TS22, RNA in situ) PMID:14681479
- Map2k3: (TS22, RNA in situ) PMID:14681479
- Intu: (TS19, RNA in situ) PMID:16602821; (TS23, RNA in situ) PMID:16602821; 1 more
- Dscaml1: (TS20, RNA in situ) PMID:12051741; (TS22, RNA in situ) PMID:12051741
- Ada: (TS28, RT-PCR)
- Mrps22: (TS23, RNA in situ) PMID:16602821; (TS28, RNA in situ) PMID:16602821; 1 more
- Sez6l (seizure related 6 homolog like): (TS28, RNA in situ) PMID:16602821; (TS19, RNA in situ) PMID:16602821; 1 more
- Nt5c2: (TS22, RNA in situ) PMID:14681479
- Atp1b1: (TS22, RNA in situ) PMID:14681479; (TS23, RNA in situ) PMID:21267068; 3 more
- Ephb3: (TS28, RNA in situ) PMID:16602821; (TS19, RNA in situ) PMID:16602821; 1 more
- Pnp: (TS22, RNA in situ) PMID:14681479
- B3gnt7: (TS28, knock-in reporter) PMID:24194600
- Sema7a: (TS23, RNA in situ) PMID:16602821; (TS28, RNA in situ) PMID:16602821; 2 more
- Bmp7: (TS23, RNA in situ) PMID:16602821; (TS19, RNA in situ) PMID:16602821; 2 more
- Tubb2a: (TS28, RT-PCR)
- Anpep: (TS22, RNA in situ) PMID:14681479
- Npy2r: (TS19, RNA in situ) PMID:16602821; (TS28, RNA in situ) PMID:16602821; 1 more
- Tmem151b: (TS28, knock-in reporter) PMID:24194600
- Fktn: (TS23, RNA in situ) PMID:16602821; (TS28, RNA in situ) PMID:16602821; 2 more
- BC005537: (TS28, RNA in situ) PMID:16602821; (TS23, RNA in situ) PMID:16602821; 1 more
- Son: (TS22, RNA in situ) PMID:12466854; (TS22, RNA in situ) PMID:14681479; 1 more
- Gata1 (GATA binding protein 1): (TS22, RNA in situ) PMID:14681479
- Fam181a (family with sequence similarity 181, member A): (TS19, RNA in situ) PMID:26407640; (TS17, RNA in situ) PMID:26407640
- Pkia (protein kinase inhibitor, alpha): (TS22, RNA in situ) PMID:14681479; (TS28, RT-PCR)
- Plxnb2: (TS22, RNA in situ) PMID:15661641; (TS22, RNA in situ) PMID:14681479
- Cyfip2: (TS19, RNA in situ) PMID:16602821; (TS28, RNA in situ) PMID:16602821; 1 more
- Bmp15: (TS23, RNA in situ) PMID:16602821; (TS28, RNA in situ) PMID:16602821
- Bmx: (TS19, RNA in situ) PMID:16602821; (TS28, RNA in situ) PMID:16602821; 1 more
- Chd5: (TS21, immunohistochemistry) PMID:24120991; (TS17, immunohistochemistry) PMID:24120991
- Kmt5c: (TS22, RNA in situ) PMID:14681479
- Dtnbp1: (TS28, RNA in situ) PMID:16602821; (TS23, RNA in situ) PMID:16602821; 1 more
- Snx18: (TS28, knock-in reporter) PMID:24194600
- Rbm8a: (TS27, RNA in situ) PMID:16033648
- Il24: (TS28, knock-in reporter) PMID:24194600
- Irx3: (TS28, RNA in situ) PMID:16602821; (TS22, RNA in situ) PMID:14681479; 9 more
- Sdha: (TS22, RNA in situ) PMID:14681479; (TS22, RNA in situ) PMID:17626619; 1 more
- Isl1: (TS21, immunohistochemistry) PMID:22465342; (TS22, RNA in situ) PMID:14681479; 17 more
- Fgfr1: (TS23, RNA in situ) PMID:16602821; (TS22, RNA in situ) PMID:14681479; 8 more
- Aldoc (aldolase C, fructose-bisphosphate): (TS28, knock-in reporter) PMID:24194600; (TS22, RNA in situ) PMID:17626619; 2 more
- Creb3l4: (TS23, RNA in situ) PMID:16602821; (TS28, RNA in situ) PMID:16602821; 1 more
- Rara: (TS20, immunohistochemistry) PMID:8174226; (TS27, immunohistochemistry) PMID:8174226; 4 more
- Hdac5: (TS19, RNA in situ) PMID:16602821; (TS20, RT-PCR) PMID:34119632; 7 more
- Bbs7: (TS28, knock-in reporter) PMID:24194600; (TS28, RNA in situ) PMID:16602821; 2 more
- Olig2: (TS27, RNA in situ) PMID:15618518; (TS22, RNA in situ) PMID:12466854; 1 more
- Sptssb: (TS28, knock-in reporter) PMID:24194600
- Abcg4: (TS22, RNA in situ) PMID:14681479; (TS23, RNA in situ) PMID:21267068
- Ndufs1: (TS22, RNA in situ) PMID:14681479
- Arfgap2: (TS21, RNA in situ) PMID:15618518
- Ghitm (growth hormone inducible transmembrane protein): (TS22, RNA in situ) PMID:14681479
- Ceacam14: (TS28, RNA in situ) PMID:16602821; (TS23, RNA in situ) PMID:16602821; 1 more
- Gck: (TS22, RNA in situ) PMID:17626619; (TS28, RT-PCR)
- Slc22a13: (TS23, RNA in situ) PMID:21267068; (TS22, RNA in situ) PMID:14681479
- Ric8a: (TS20, knock-in reporter) PMID:12971991; (TS28, knock-in reporter) PMID:24194600
- Pcgf3: (TS21, RNA in situ) PMID:15618518
- Fgfr3: (TS20, RNA in situ) PMID:19544582; (TS28, northern) PMID:8382556; 8 more
- Ndrg2: (TS21, RNA in situ) PMID:15618518; (TS28, immunohistochemistry) PMID:16520977; 2 more
- Slc4a4 (solute carrier family 4 (anion exchanger), member 4): (TS23, RNA in situ) PMID:21267068
- Cyb5d2: (TS28, knock-in reporter) PMID:24194600
- Pou2af1: (TS28, RT-PCR)
- Snurf: (TS23, RNA in situ) PMID:21267068
- Pgk1: (TS22, RNA in situ) PMID:17626619; (TS22, RNA in situ) PMID:14681479
- Hdac9: (TS20, RT-PCR) PMID:34119632; (TS24, RT-PCR) PMID:34119632; 4 more
- Pex14: (TS22, RNA in situ) PMID:14681479
- Ccng1: (TS28, RT-PCR)
- Cic: (TS21, RNA in situ) PMID:15618518
- Kcnc2: (TS28, knock-in reporter) PMID:24194600
- Cyp26b1: (TS22, RNA in situ) PMID:14681479
- Zfhx4: (TS26, RNA in situ) PMID:37298722; (TS21, RNA in situ) PMID:15618518
- Slc50a1: (TS28, knock-in reporter) PMID:24194600
- Adar: (TS28, knock-in reporter) PMID:24194600; (TS28, RNA in situ) PMID:16602821; 4 more
- Bmp4: (TS17, RNA in situ) PMID:17693062; (TS17, RNA in situ) PMID:19393343; 5 more
- Eif2b5: (TS23, RNA in situ) PMID:16602821; (TS19, RNA in situ) PMID:16602821; 1 more
- Hsd17b4: (TS22, RNA in situ) PMID:14681479
- Cdh20: (TS19, RNA in situ) PMID:16602821; (TS28, RNA in situ) PMID:16602821; 2 more
- Ptchd1: (TS28, RT-PCR) PMID:28416808; (TS23, RT-PCR) PMID:28416808; 1 more
- Evx2: (TS23, RNA in situ) PMID:16602821; (TS18, RNA in situ) PMID:15618518; 6 more
- Atp6v1h: (TS22, RNA in situ) PMID:14681479
- Dnajc3: (TS28, RT-PCR)
- Chat: (TS19, RNA in situ) PMID:16602821; (TS22, RNA in situ) PMID:14681479; 4 more

Structure: midbrain
Identifier: EMAPA:16974
Parent terms: part of brain
Child terms with annotated genes: midbrain floor plate (119); midbrain lateral wall (1414); mesencephalic vesicle (17); midbrain roof plate (1799); midbrain meninges (140); cerebral aqueduct (24); midbrain tegmentum (1555); periaqueductal grey (44); midbrain reticular formation (2); midbrain vascular element (9); substantia nigra (122); ventral tegmental area (54); cerebral peduncle (8); mesomere (46)
